Organism: Homo sapiens
Source: miEAA, miRTarBase mature

microRNAs (13):
- hsa-miR-7113-3p
- hsa-miR-6752-3p
- hsa-miR-1913
- hsa-miR-4323
- hsa-miR-2392
- hsa-miR-8082
- hsa-miR-4758-3p
- hsa-miR-5699-5p
- hsa-miR-3189-5p
- hsa-miR-324-3p
- hsa-miR-6081
- hsa-miR-6840-3p
- hsa-miR-4534

microRNA set: PABPN1L
